Organism: Homo sapiens
Source: Enrichr library Rare Diseases AutoRIF ARCHS4 Predictions
Set type: genes associated with a disease
Resource: https://amp.pharm.mssm.edu/geneshot/

Genes (200):
A1CF, ABCB11, ABCC2, ABCG8, ACAT1, ACLY, ACO1, ACOX2, ACSL3, ACSL4, ACSM2A, ACSM2B, ACSM5, ADH1A, ADH4, ADH6, ADIPOR2, AFM, AGT, AGXT, AKAP1, AKR1C4, ALAS1, ALB, ALDH1L1,
ALDH4A1, ALDOA, AMBP, ANG, ANGPTL3, ANKRD40, ANXA5, AOX1, APOA5, APOC1, APOC4-APOC2, APOF, APOH, ARFGEF2, ARG1, ARHGAP35, ASGR1, ASGR2, ATP6V1C1, ATRN, BAAT, BHMT2, C3P1, C4A, C4B,
C4BPA, C8A, C8B, C9, CANX, CCDC47, CD63, CD99L2, CERS2, CFB, CFHR2, CFHR3, CFHR4, CFHR5, CFI, CKAP5, CLTC, COPG1, CPB2, CTNNA1, CTNNB1, CYP2C8, CYP2C9, CYP2E1, CYP4A11,
CYP4A22, DPYS, DUSP3, EHHADH, EIF4G1, EPB41L3, EPHX1, ETNK2, F11, F13B, F2, F5, F7, F9, FGA, FGB, FGG, FGL1, FKBP9, FTCD, FUCA2, G6PC1, GJB1, GLUD1, GOT1,
GOT2, GYS2, HAO1, HAO2, HDLBP, HGD, HGFAC, HPD, HPR, HPX, HSD17B4, HSD17B6, HSPA9, ILRUN, INHBC, ITIH1, ITIH2, ITIH3, ITIH4, KIF1C, KNG1, LAMP2, LARP4, LDHD, LRRC59,
MAOB, MAP4, MAT1A, MBL2, MFN2, MLXIPL, MTND4P20, NARS1, NFE2L1, NOMO1, NOMO2, NPTN, NRBP1, OGDHL, ORM1, ORM2, OSGIN1, PAH, PC, PCYT2, PKM, PLG, PLGLB2, PLOD3, POR,
PPP3R1, PRKAR1A, PROC, PRODH2, PSMD2, PTPN11, RGN, RP4-608O15.3, RP5-966M1.6, SAA4, SAMD4A, SEC16B, SERINC3, SERPINA1, SERPINA10, SERPINA4, SERPINC1, SERPIND1, SERPINF2, SHMT1, SLC22A1, SLC22A7, SLC23A2, SLC25A18, SLC25A47,
SLC2A2, SLC38A3, SLC39A14, SLCO1B1, SORT1, SPTBN1, SQSTM1, SRXN1, STT3A, TAT, TDO2, TF, TMBIM6, TMEM63B, UGT1A4, UGT2B10, UGT2B4, UGT2B7, UROC1, VDAC1, VTN, WSB2, YWHAG, ZBTB47, ZDHHC5

Gene set: Hereditary sensory and autonomic neuropathy 3
